autosomal dominant nonsyndromic hearing loss 17
Homo sapiens, GenCC gene-disease validity submissions

Identifier: MONDO:0011350

Genes (1):
- MYH9 (myosin heavy chain 9): strong (autosomal dominant, Labcorp Genetics (formerly Invitae)) PMID:9390828 PMID:11023810; definitive (autosomal dominant, G2P)
